PMC5749411 F5
Homo sapiens, Enrichr library PFOCR Pathways 2023

Study: PMC5749411
Set type: genes read from a pathway figure of a published paper
Resource: https://pfocr.wikipathways.org/

Genes (16):
- BMP4 (bone morphogenetic protein 4)
- BMPR2 (bone morphogenetic protein receptor type 2)
- FST (follistatin)
- IFNG (interferon gamma)
- NODAL (nodal growth differentiation factor)
- PDGFB (platelet derived growth factor subunit B)
- PITX2 (paired like homeodomain 2)
- SI (sucrase-isomaltase)
- SMAD2 (SMAD family member 2)
- SMAD3 (SMAD family member 3)
- SMAD4 (SMAD family member 4)
- SMAD6 (SMAD family member 6)
- SMAD7 (SMAD family member 7)
- SMURF1 (SMAD specific E3 ubiquitin protein ligase 1)
- SMURF2 (SMAD specific E3 ubiquitin protein ligase 2)
- TGFBI (transforming growth factor beta induced)
